Gene list: Hypophosphatemia
Species: Homo sapiens
Database: Enrichr library DisGeNET
Set type: genes associated with a disease
Resource: https://www.disgenet.org

Genes (52):
- ACOT8 (acyl-CoA thioesterase 8)
- ALDOB (aldolase, fructose-bisphosphate B)
- ANKH (ANKH inorganic pyrophosphate transport regulator)
- AP2S1 (adaptor related protein complex 2 subunit sigma 1)
- APELA (apelin receptor early endogenous ligand)
- AQP2 (aquaporin 2)
- AZI2 (5-azacytidine induced 2)
- CASR (calcium sensing receptor)
- CDC73 (cell division cycle 73)
- CLCN5 (Cl-/H+ antiporter 5)
- COL4A3 (collagen type IV alpha 3 chain)
- CTNS (cystinosin, lysosomal cystine transporter)
- CXCL8 (C-X-C motif chemokine ligand 8)
- CYP27B1 (cytochrome P450 family 27 subfamily B member 1)
- CYP2R1 (cytochrome P450 family 2 subfamily R member 1)
- DKK1 (dickkopf Wnt signaling pathway inhibitor 1)
- DMP1 (dentin matrix acidic phosphoprotein 1)
- ENPP1 (ectonucleotide pyrophosphatase/phosphodiesterase 1)
- FAM20C (FAM20C golgi associated secretory pathway kinase)
- FGF2 (fibroblast growth factor 2)
- FGF23 (fibroblast growth factor 23)
- FGF7 (fibroblast growth factor 7)
- FGFR3 (fibroblast growth factor receptor 3)
- GCM2 (GCM transcription factor 2)
- GGTLC1 (gamma-glutamyltransferase light chain 1)
- GNAS (GNAS complex locus)
- HRAS (HRas proto-oncogene, GTPase)
- KL (klotho)
- LOC102724197 (inactive glutathione hydrolase 2)
- MEN1 (menin 1)
- MEPE (matrix extracellular phosphoglycoprotein)
- NAA25 (N-alpha-acetyltransferase 25, NatB auxiliary subunit)
- NAP1L1 (nucleosome assembly protein 1 like 1)
- NAPSA (napsin A aspartic peptidase)
- NCKAP1 (NCK associated protein 1)
- NHERF1 (NHERF family PDZ scaffold protein 1)
- NR1I2 (nuclear receptor subfamily 1 group I member 2)
- NRAS (NRAS proto-oncogene, GTPase)
- PER2 (period circadian regulator 2)
- PHEX (phosphate regulating endopeptidase X-linked)
- PTH (parathyroid hormone)
- PTH1R (parathyroid hormone 1 receptor)
- RAPGEF5 (Rap guanine nucleotide exchange factor 5)
- SFRP4 (secreted frizzled related protein 4)
- SLC20A2 (solute carrier family 20 member 2)
- SLC2A2 (solute carrier family 2 member 2)
- SLC34A1 (solute carrier family 34 member 1)
- SLC34A3 (solute carrier family 34 member 3)
- SUCLG1 (succinate-CoA ligase GDP/ADP-forming subunit alpha)
- TAB3 (TGF-beta activated kinase 1 (MAP3K7) binding protein 3)
- TRMO (tRNA methyltransferase O)
- VDR (vitamin D receptor)
